Organism: Danio rerio
Source: FishEnrichr library KEGG 2019
Set type: genes taking part in a curated pathway

Genes (77):
- afg2a (AAA ATPase AFG2A)
- ak6 (adenylate kinase 6)
- bms1 (BMS1 ribosome biogenesis factor)
- csnk2a1 (casein kinase 2, alpha 1 polypeptide)
- csnk2a2a (casein kinase 2 alpha 2a)
- csnk2a2b (casein kinase 2 alpha 2b)
- csnk2a4 (casein kinase 2, alpha 4 polypeptide)
- csnk2b (casein kinase 2, beta polypeptide)
- dkc1 (dyskerin pseudouridine synthase 1)
- drosha (drosha ribonuclease III)
- efl1 (elongation factor like GTPase 1)
- eif6 (eukaryotic translation initiation factor 6)
- emg1 (EMG1 N1-specific pseudouridine methyltransferase)
- fbl (fibrillarin rRNA 2'-O-methyltransferase)
- fcf1 (FCF1 rRNA-processing protein)
- gar1 (GAR1 ribonucleoprotein)
- gnl2 (G protein nucleolar 2)
- gnl3 (G protein nucleolar 3)
- gnl3l (G protein nucleolar 3 like)
- gtpbp4 (GTP binding protein 4)
- heatr1 (HEAT repeat containing 1)
- imp3 (IMP U3 small nucleolar ribonucleoprotein 3)
- imp4 (IMP U3 small nucleolar ribonucleoprotein 4)
- lsg1 (large 60S subunit nuclear export GTPase 1)
- mdn1 (midasin AAA ATPase 1)
- mphosph10 (M-phase phosphoprotein 10 (U3 small nucleolar ribonucleoprotein))
- mt-rnr1 (12S RNA, mitochondrial)
- mt-rnr2 (16S RNA, mitochondrial)
- nat10 (N-acetyltransferase 10)
- nhp2 (NHP2 ribonucleoprotein homolog (yeast))
- nmd3 (NMD3 ribosome export adaptor)
- nob1 (NIN1 (RPN12) binding protein 1 homolog)
- nol6 (nucleolar protein 6 (RNA-associated))
- nop10 (NOP10 ribonucleoprotein homolog (yeast))
- nop56 (NOP56 ribonucleoprotein homolog)
- nop58 (NOP58 ribonucleoprotein homolog (yeast))
- nvl (nuclear VCP like)
- nxf1a (nuclear RNA export factor 1a)
- nxf1b (nuclear RNA export factor 1b)
- nxt2 (nuclear transport factor 2-like export factor 2)
- pop1 (POP1 homolog, ribonuclease P/MRP subunit)
- pop4 (POP4 homolog, ribonuclease P/MRP subunit)
- pop5 (POP5 homolog, ribonuclease P/MRP subunit)
- pop7 (POP7 homolog, ribonuclease P/MRP subunit)
- pwp2h (PWP2 small subunit processome component)
- ran (RAN, member RAS oncogene family)
- rbm28 (RNA binding motif protein 28)
- rcl1 (RNA terminal phosphate cyclase-like 1)
- rexo1 (REX1, RNA exonuclease 1 homolog)
- rexo2 (RNA exonuclease 2)
- riok1 (RIO kinase 1 (yeast))
- riok2 (RIO kinase 2 (yeast))
- rpp25a (ribonuclease P/MRP subunit p25, a)
- rpp25b (ribonuclease P/MRP subunit p25, b)
- rpp25l (ribonuclease P/MRP 25 subunit-like)
- rpp30 (ribonuclease P/MRP 30 subunit)
- rpp38 (ribonuclease P/MRP 38 subunit)
- rpp40 (ribonuclease P/MRP 40 subunit)
- rrp7a (ribosomal RNA processing 7 homolog A)
- sbds (SBDS ribosome maturation factor)
- si:dkey-251i10.3 (si:dkey-251i10.3)
- snu13a (SNU13 homolog, small nuclear ribonucleoprotein a (U4/U6.U5))
- snu13b (SNU13 homolog, small nuclear ribonucleoprotein b (U4/U6.U5))
- tbl3 (transducin beta like 3)
- utp15 (UTP15 small subunit processome component)
- utp18 (UTP18 small subunit processome component)
- utp4 (UTP4 small subunit processome component)
- utp6 (UTP6 small subunit processome component)
- wdr3 (WD repeat domain 3)
- wdr36 (WD repeat domain 36)
- wdr43 (WD repeat domain 43)
- wdr75 (WD repeat domain 75)
- xpo1a (exportin 1 (CRM1 homolog, yeast) a)
- xpo1b (exportin 1 (CRM1 homolog, yeast) b)
- xrn1 (5'-3' exoribonuclease 1)
- xrn2 (5'-3' exoribonuclease 2)
- zgc:86598 (zgc:86598)

Gene set: Ribosome biogenesis in eukaryotes
